# regulation of dendritic spine maintenance

Organism: Bos taurus
Source: Gene Ontology annotations
Aspect: biological process
Evidence codes: IEA electronic annotation; ISS sequence or structural similarity

Any process that modulates the frequency, rate or extent of dendritic spine maintenance.

Genes annotated directly (3):
- ABHD17B (abhydrolase domain containing 17B, depalmitoylase): involved in, IEA
- HOMER1 (homer scaffold protein 1): involved in, ISS
- VPS35 (VPS35 retromer complex component): involved in, IEA

Further genes annotated to more specific terms (1):
- FYN (FYN proto-oncogene, Src family tyrosine kinase)

Identifier: GO:1902950
Parent terms: is a regulation of postsynapse organization; is a regulation of plasma membrane bounded cell projection organization
Regulates: regulates dendritic spine maintenance
Child terms with annotated genes: negative regulation of dendritic spine maintenance (1)
